Gene set: triglyceride metabolic process (GO:0006641)
Species: Caenorhabditis elegans
Database: WormEnrichr library GO Biological Process AutoRIF
Set type: genes linked to the term through PubMed papers that mention both

Genes (17):
hsp-16.2, daf-7, let-363, skn-1, tcer-1, npr-22, daf-16, flp-7, atgl-1, nhr-49, hsp-70, ador-1, aak-2, R148.3, arf-1, alfa-1, sbp-1
